Relations of Homo sapiens MAEA in MSigDB transcription factor motif sets, through Pathway Commons

MAEA has its expression controlled by AHR; ESRRA; SF1; YY1; ZEB1; ZIC1; ZIC3.